# Autoimmune thyroiditis

Organism: Homo sapiens
Source: miEAA, MNDR precursor

microRNAs (2):
hsa-mir-155, hsa-mir-200a
